Phenotype: germline nuclear positioning variant
Species: Caenorhabditis elegans
Database: WormBase phenotype annotations
Description: Variations in the directed movement/or positioning of a nucleus to a specific location within the germline compartment compared to control.
Identifier: WBPhenotype:0001952
Parent terms: is a nuclear positioning variant
Child terms with annotated genes: nuclear fallout (53)

Genes whose perturbation gives this phenotype (266):
- pnk-1: (RNAi) WBPaper00038381
- snr-1: (RNAi) WBPaper00038381
- ifg-1: (RNAi) WBPaper00038381
- copb-2: (RNAi) WBPaper00038381
- T02H6.3: (RNAi) WBPaper00038381
- teg-4: (RNAi) WBPaper00038381
- thoc-2: (RNAi) WBPaper00038381
- ints-4: (RNAi) WBPaper00038381
- perm-5: (RNAi) WBPaper00038381
- nhr-23: (RNAi) WBPaper00038381
- atln-1 (GB1/RHD3-type G domain-containing protein): (RNAi) WBPaper00038381
- gna-2: (RNAi) WBPaper00038381
- egg-5 (Inactive protein-tyrosine phosphatase egg-5): (RNAi) WBPaper00038381
- rps-13: (RNAi) WBPaper00038381
- sec-61.A: (RNAi) WBPaper00038381
- C05C8.7: (RNAi) WBPaper00038381
- vha-1: (RNAi) WBPaper00038381
- hcp-3: (RNAi) WBPaper00038381
- hsp-90: (RNAi) WBPaper00038381
- C47G2.3: (RNAi) WBPaper00038381
- vha-10: (RNAi) WBPaper00038381
- cgh-1: (RNAi) WBPaper00038381
- egl-45: (RNAi) WBPaper00038381
- rmd-1: (RNAi) WBPaper00038381
- rho-1: (RNAi) WBPaper00038381
- rab-8: (RNAi) WBPaper00038381
- rps-11: (RNAi) WBPaper00038381
- egg-4 (Inactive protein-tyrosine phosphatase egg-4): (RNAi) WBPaper00038381
- sar-1: (RNAi) WBPaper00038381
- cyk-3 (Ubiquitin carboxyl-terminal hydrolase cyk-3): (RNAi) WBPaper00038381
- agef-1: (RNAi) WBPaper00038381
- pcf-11: (RNAi) WBPaper00038381
- arp-11: (RNAi) WBPaper00038381
- rps-12: (RNAi) WBPaper00038381
- srpa-68: (RNAi) WBPaper00038381
- T05H4.11: (RNAi) WBPaper00038381
- fbxa-215: (RNAi) WBPaper00038381
- snr-4: (RNAi) WBPaper00038381
- oma-1: (RNAi) WBPaper00038381
- ccf-1: (RNAi) WBPaper00038381
- kars-1: (RNAi) WBPaper00038381
- rpc-2: (RNAi) WBPaper00038381
- vha-8: (RNAi) WBPaper00038381
- D2005.1: (RNAi) WBPaper00038381
- act-5: (RNAi) WBPaper00038381
- eif-3.E: (RNAi) WBPaper00038381
- pop-1 (Protein pop-1): (RNAi) WBPaper00038381
- copd-1: (RNAi) WBPaper00038381
- wee-1.3: (RNAi) WBPaper00038381
- let-767: (RNAi) WBPaper00038381
- dhc-1: (RNAi) WBPaper00038381
- R186.8: (RNAi) WBPaper00038381
- let-754: (RNAi) WBPaper00038381
- gld-2: (RNAi) WBPaper00038381
- rab-11.1: (RNAi) WBPaper00038381
- gap-2: (RNAi) WBPaper00038381
- osgn-1: (RNAi) WBPaper00038381
- rpl-7: (RNAi) WBPaper00038381
- ptr-2: (RNAi) WBPaper00038381
- vha-9 (putative V-type proton ATPase subunit F): (RNAi) WBPaper00038381
- F54E7.11: (RNAi) WBPaper00038381
- clec-208: (RNAi) WBPaper00038381
- F38A1.8: (RNAi) WBPaper00038381
- F48G7.5: (RNAi) WBPaper00038381
- mfsd-13.2: (RNAi) WBPaper00038381
- unc-37: (RNAi) WBPaper00038381
- gld-3: (RNAi) WBPaper00038381
- C49A9.9: (RNAi) WBPaper00038381
- nhr-112: (RNAi) WBPaper00038381
- vha-12: (RNAi) WBPaper00038381
- ZC376.8: (RNAi) WBPaper00038381
- knl-2: (RNAi) WBPaper00038381
- aps-1: (RNAi) WBPaper00038381
- nud-1: (RNAi) WBPaper00038381
- adr-1: (RNAi) WBPaper00038381
- utp-14: (RNAi) WBPaper00038381
- aps-3: (RNAi) WBPaper00038381
- hmgs-1: (RNAi) WBPaper00038381
- sly-1: (RNAi) WBPaper00038381
- mdt-19: (RNAi) WBPaper00038381
- Y57G7A.5: (RNAi) WBPaper00038381
- C56A3.8: (RNAi) WBPaper00038381
- cyb-3 (G2/mitotic-specific cyclin-B3): (RNAi) WBPaper00038381
- iff-1: (RNAi) WBPaper00038381
- tln-1: (RNAi) WBPaper00038381
- plk-1: (RNAi) WBPaper00038381
- sqt-1 (Cuticle collagen sqt-1): (RNAi) WBPaper00038381
- etr-1: (RNAi) WBPaper00038381
- rplp-0: (RNAi) WBPaper00038381
- vha-13: (RNAi) WBPaper00038381
- mrg-1: (RNAi) WBPaper00038381
- snr-6: (RNAi) WBPaper00038381
- orai-1: (RNAi) WBPaper00038381
- let-502: (RNAi) WBPaper00038381
- sec-12: (RNAi) WBPaper00038381
- erm-1 (Moesin/ezrin/radixin homolog 1): (RNAi) WBPaper00038381
- E02H9.3: (RNAi) WBPaper00038381
- nars-1: (RNAi) WBPaper00038381
- cyk-4: (RNAi) WBPaper00038381
- rps-17: (RNAi) WBPaper00038381
- C11E4.6: (RNAi) WBPaper00038381
- snx-14: (RNAi) WBPaper00038381
- aco-2: (RNAi) WBPaper00038381
- gars-1: (RNAi) WBPaper00038381
- apb-1: (RNAi) WBPaper00038381
- nmy-2: (RNAi) WBPaper00038381
- rps-29: (RNAi) WBPaper00038381
- C36A4.4 (putative UDP-N-acetylglucosamine pyrophosphorylase): (RNAi) WBPaper00038381
- ani-2: (RNAi) WBPaper00038381
- cct-8: (RNAi) WBPaper00038381
- cct-2: (RNAi) WBPaper00038381
- syx-5: (RNAi) WBPaper00038381
- cdc-26: (RNAi) WBPaper00038381
- act-4: (RNAi) WBPaper00038381
- C16A3.11: (RNAi) WBPaper00038381
- abcf-1 (ABC transporter domain-containing protein): (RNAi) WBPaper00038381
- eif-2Bdelta: (RNAi) WBPaper00038381
- glp-4: (RNAi) WBPaper00038381
- F21D5.7: (RNAi) WBPaper00038381
- pqn-80: (RNAi) WBPaper00038381
- eif-3.B: (RNAi) WBPaper00038381
- itr-1: (RNAi) WBPaper00038381
- ZC247.1 (63 kDa sperm flagellar membrane protein): (RNAi) WBPaper00038381
- ect-2: (allele) WB:WBVar00144297; (RNAi) WBPaper00038381
- tkr-3: (RNAi) WBPaper00038381
- mdt-17 (Mediator of RNA polymerase II transcription subunit 17): (RNAi) WBPaper00038381
- pigb-1 (Mannosyltransferase): (RNAi) WBPaper00038381
- dut-1: (RNAi) WBPaper00038381
- F35C5.3: (RNAi) WBPaper00038381
- Y32G9B.1: (RNAi) WBPaper00038381
- unc-32: (RNAi) WBPaper00038381
- mpk-1: (RNAi) WBPaper00038381; (RNAi) WBPaper00031318
- rga-3: (RNAi) WBPaper00038381
- vps-45: (RNAi) WBPaper00038381
- cct-7: (RNAi) WBPaper00038381
- air-1: (RNAi) WBPaper00038381
- rars-1: (RNAi) WBPaper00038381
- cbd-1: (RNAi) WBPaper00038381
- T11G6.5: (RNAi) WBPaper00038381
- nmt-1: (RNAi) WBPaper00038381
- T01C3.11: (RNAi) WBPaper00038381
- rps-28: (RNAi) WBPaper00038381
- stt-3: (RNAi) WBPaper00038381
- lin-45: (RNAi) WBPaper00038381
- eif-2gamma: (RNAi) WBPaper00038381
- noca-1: (RNAi) WBPaper00038381
- cct-1: (RNAi) WBPaper00038381
- ral-1: (RNAi) WBPaper00038381
- szy-4: (RNAi) WBPaper00038381
- R186.3: (RNAi) WBPaper00038381
- eif-1 (SUI1 domain-containing protein): (RNAi) WBPaper00038381
- chs-2: (RNAi) WBPaper00038381
- eef-2: (RNAi) WBPaper00038381
- egg-6: (RNAi) WBPaper00038381
- arf-1: (RNAi) WBPaper00038381
- gei-4: (RNAi) WBPaper00038381
- etc-1: (RNAi) WBPaper00038381
- acs-1: (RNAi) WBPaper00038381
- arf-5: (RNAi) WBPaper00038381
- C14C11.4 (CUB-like domain-containing protein): (RNAi) WBPaper00038381
- algn-2: (RNAi) WBPaper00038381
- let-765: (RNAi) WBPaper00038381
- apc-2: (RNAi) WBPaper00038381
- pes-8: (RNAi) WBPaper00038381
- vtip-1: (RNAi) WBPaper00038381
- hrpr-1 (RRM domain-containing protein): (RNAi) WBPaper00038381
- ykt-6: (RNAi) WBPaper00038381
- Y51H7C.41 (Immediate early response 3-interacting protein 1): (RNAi) WBPaper00038381
- fars-1 (phenylalanine--tRNA ligase): (RNAi) WBPaper00038381
- sec-23: (RNAi) WBPaper00038381
- nssp-34: (RNAi) WBPaper00038381
- gbf-1: (RNAi) WBPaper00038381
- fdps-1: (RNAi) WBPaper00038381
- csn-6: (RNAi) WBPaper00038381
- ima-3: (RNAi) WBPaper00038381
- rpsa-1: (RNAi) WBPaper00038381
- rps-18: (RNAi) WBPaper00038381
- evl-20: (RNAi) WBPaper00038381
- fem-3: (RNAi) WBPaper00038381
- atp-4: (RNAi) WBPaper00038381
- gfat-2: (RNAi) WBPaper00038381
- mam-4: (RNAi) WBPaper00038381
- atad-3: (RNAi) WBPaper00038381
- cogc-4: (RNAi) WBPaper00038381
- kdp-1: (RNAi) WBPaper00038381
- chc-1: (RNAi) WBPaper00038381
- sec-24.1: (RNAi) WBPaper00038381
- vha-19: (RNAi) WBPaper00038381
- Y51A2A.4: (RNAi) WBPaper00038381
- tag-335: (RNAi) WBPaper00038381
- hmgr-1: (RNAi) WBPaper00038381
- gfat-1: (RNAi) WBPaper00038381
- sca-1 (Calcium-transporting ATPase): (RNAi) WBPaper00038381
- rog-1: (RNAi) WBPaper00038381
- pgm-3: (RNAi) WBPaper00038381
- sec-24.2: (RNAi) WBPaper00038381
- B0412.7: (RNAi) WBPaper00038381
- mek-2: (RNAi) WBPaper00038381
- gld-1: (RNAi) WBPaper00038381
- fasn-1: (RNAi) WBPaper00038381
- eef-1G (putative elongation factor 1-gamma): (RNAi) WBPaper00038381
- mrpl-47: (RNAi) WBPaper00038381
- exos-9: (RNAi) WBPaper00038381
- Y54G2A.15: (RNAi) WBPaper00038381
- ribo-1: (RNAi) WBPaper00038381
- cct-5: (RNAi) WBPaper00038381
- mdt-15: (RNAi) WBPaper00038381
- rpl-21: (RNAi) WBPaper00038381
- spin-2: (RNAi) WBPaper00038381
- T02H6.11 (Cytochrome b-c1 complex subunit 7): (RNAi) WBPaper00038381
- smgl-1: (RNAi) WBPaper00038381
- ostd-1: (RNAi) WBPaper00038381
- ZK686.3: (RNAi) WBPaper00038381
- cct-6: (RNAi) WBPaper00038381
- txdc-9 (Thioredoxin domain-containing protein 9): (RNAi) WBPaper00038381
- dad-1: (RNAi) WBPaper00038381
- hel-1 (Spliceosome RNA helicase DDX39B homolog): (RNAi) WBPaper00038381
- pab-1: (RNAi) WBPaper00038381
- Y54H5A.2: (RNAi) WBPaper00038381
- tat-5: (RNAi) WBPaper00038381
- dlc-1: (RNAi) WBPaper00038381
- nkb-1: (RNAi) WBPaper00038381
- dvc-1: (RNAi) WBPaper00038381
- T04A8.7: (RNAi) WBPaper00038381
- tbg-1: (RNAi) WBPaper00038381
- cyk-7: (RNAi) WBPaper00038381
- T05G5.17: (RNAi) WBPaper00038381
- ifet-1: (RNAi) WBPaper00038381
- cogc-2: (RNAi) WBPaper00038381
- eif-3.D: (RNAi) WBPaper00038381
- hst-1: (RNAi) WBPaper00038381
- let-526: (RNAi) WBPaper00038381
- ttr-14: (RNAi) WBPaper00038381
- vha-17: (RNAi) WBPaper00038381
- mcm-6: (RNAi) WBPaper00038381
- noah-2 (PAN domain protein): (RNAi) WBPaper00038381
- cars-1 (Cysteine--tRNA ligase, cytoplasmic): (RNAi) WBPaper00038381
- dyn-1: (RNAi) WBPaper00038381
- perm-1: (RNAi) WBPaper00038381
- rrsr-1: (RNAi) WBPaper00038381
- C37C3.2: (RNAi) WBPaper00038381
- pap-1: (RNAi) WBPaper00038381
- lpd-7: (RNAi) WBPaper00038381
- hsp-1: (RNAi) WBPaper00038381
- tpxl-1: (RNAi) WBPaper00038381
- puf-3: (RNAi) WBPaper00038381
- rab-5: (RNAi) WBPaper00038381
- fos-1: (RNAi) WBPaper00038381
- tba-1: (RNAi) WBPaper00038381
- rpl-36: (RNAi) WBPaper00038381
- unc-45: (RNAi) WBPaper00038381
- cyb-1: (RNAi) WBPaper00038381
- ostb-1: (RNAi) WBPaper00038381
- cap-1: (RNAi) WBPaper00038381
- trd-1: (RNAi) WBPaper00038381
- paa-1: (RNAi) WBPaper00038381
- dgtr-1: (RNAi) WBPaper00038381
- F22G12.3: (RNAi) WBPaper00038381
- ran-2: (RNAi) WBPaper00038381
- B0412.6: (RNAi) WBPaper00038381
- Y41E3.1: (RNAi) WBPaper00038381
- rhgf-3: (RNAi) WBPaper00038381
- lmn-1: (RNAi) WBPaper00038381
- zmp-2: (RNAi) WBPaper00038381
- puf-11: (RNAi) WBPaper00038381
- syf-1: (RNAi) WBPaper00038381
